Organism: Homo sapiens
Source: Rat Genome Database disease ontology annotations
Evidence codes: EXP inferred from experiment; ISO sequence orthology

Genes annotated directly (16):
- ALAD (aminolevulinate dehydratase): ISO PMID:18778733
- SLC30A10 (solute carrier family 30 member 10): EXP from CTD PMID:28860195
- SLC39A14 (solute carrier family 39 member 14): EXP from CTD PMID:28860195
- IL1B (interleukin 1 beta): EXP from CTD PMID:18041089
- NOS2 (nitric oxide synthase 2): EXP from CTD PMID:15010209
- PRKN (parkin RBR E3 ubiquitin protein ligase): EXP from CTD PMID:20089134
- SNCA (synuclein alpha): EXP from CTD PMID:23934647
- HTT (huntingtin): EXP from CTD PMID:19845833
- IFNG (interferon gamma): EXP from CTD PMID:18041089
- BNIP3 (BCL2 interacting protein 3): EXP from CTD PMID:19442826
- TNF (tumor necrosis factor): EXP from CTD PMID:18041089
- MFN2 (mitofusin 2): ISO PMID:28232070
- SLC31A1 (solute carrier family 31 member 1): EXP from CTD PMID:22465424
- SLC39A8 (solute carrier family 39 member 8): EXP from CTD PMID:29429640
- ATP13A2 (ATPase cation transporting 13A2): EXP from CTD PMID:22285144
- CYP2D6 (cytochrome P450 family 2 subfamily D member 6 (gene/pseudogene)): EXP from CTD PMID:12171760

Disease: Manganese Poisoning
Manganese poisoning is associated with chronic inhalation of manganese particles by individuals who work with manganese ore. Clinical features include CONFUSION; HALLUCINATIONS; and an extrapyramidal syndrome (PARKINSON'S DISEASE, SECONDARY) that includes rigidity; DYSTONIA; retropulsion; and TREMOR. (Adams, Principles of Neurology, 6th ed, p1213)
Identifier: DOID:9000304
Synonyms: Manganese Neurotoxicity Syndrome; Manganese Neurotoxicity Syndromes; Nervous System Diseases, Manganese Induced; Nervous System Poisoning, Manganese
Parent terms: is a Poisoning; is a Heavy Metal Poisoning, Nervous System
